Organism: Caenorhabditis elegans
Source: Gene Ontology annotations
Aspect: biological process
Evidence codes: IBA biological aspect of ancestor

Genes annotated directly (1):
- Y57A10A.31 (RING-type domain-containing protein): involved in, IBA

GO term: positive regulation of canonical NF-kappaB signal transduction
Any process that activates or increases the frequency, rate or extent of a canonical NF-kappaB signaling cascade.
Identifier: GO:0043123
Synonyms: activation of I-kappaB kinase/NF-kappaB cascade; positive regulation of I-kappaB kinase/NF-kappaB cascade; positive regulation of I-kappaB kinase/NF-kappaB signaling; up regulation of I-kappaB kinase/NF-kappaB cascade; up-regulation of I-kappaB kinase/NF-kappaB cascade; upregulation of I-kappaB kinase/NF-kappaB cascade
Parent terms: is a regulation of canonical NF-kappaB signal transduction; is a positive regulation of intracellular signal transduction
Regulates: positively regulates canonical NF-kappaB signal transduction
